# cfa-miR-153

Organism: Canis lupus familiaris
Source: miRDB v6.0
Method: targets predicted by MirTarget, scored from 50 to 100; a score above 80 is most likely real

Predicted targets, score 80 to 90 (72):
ABHD13, ACTN4, ADAM23, ADGRA2, AHR, AIG1, ANKRD10, ATRNL1, CLEC3A, CYSLTR1, DDIT4, DMD, DPY19L1, EDEM1, EEIG1, ERO1B, FZD3, GPR158, IFFO2, IFIT5, IL21, ING2, INO80D, IPO7, ITPR1,
KCND1, KDM6A, KMT2B, KRT15, LHFPL6, LHX9, MASP1, ME1, MIMS2, MPEG1, MYCL, MYO6, NAV2, NFE2L2, NUDT4, NUFIP1, NUP43, ORC2, OTOGL, PAIP1, PDP2, PERP, PRPS2, PTAR1, PTPN3,
RCHY1, RICTOR, ROCK1, RTKN2, SBNO2, SGMS2, SHROOM1, SOCS5, SPHK2, SPTBN4, SUN2, TMEM71, TP53INP1, TTC28, UBE2K, VAMP2, WIPF1, ZBTB2, ZBTB43, ZCCHC14, ZFYVE9, ZNF660

Predicted targets, score 90 to 100 (33):
ADAM19, AUTS2, C1H9orf40, CADM2, CDK14, DORIP1, FBXO33, GATM, GFPT2, GMCL1, GRB2, GTF2H3, ITSN2, KCNH7, KCTD6, KLF5, LIMS1, MAP4K5, NEUROD6, NFIC, PRR16, PTCH1, RABGAP1, RAI14, RTTN,
SLCO5A1, SLFN14, SMARCD2, SORL1, TESK2, TGFBR2, TPCN1, YIPF2

Transcript models since retired from RefSeq, score 80 or more (150):
XM_003433287 XM_003435590 XM_003639774 XM_005615249 XM_005615250 XM_005615251 XM_005615252 XM_005615254 XM_005615256 XM_005615329 XM_005615513 XM_005617898 XM_005617980 XM_005620305 XM_005620586 XM_005620893 XM_005621128 XM_005623072 XM_005623743 XM_005624700 XM_005624701 XM_005624930 XM_005624931 XM_005626436 XM_005626525
XM_005626526 XM_005626910 XM_005626911 XM_005627545 XM_005627546 XM_005627547 XM_005627548 XM_005627725 XM_005627947 XM_005628693 XM_005628884 XM_005628887 XM_005629075 XM_005630946 XM_005631991 XM_005632381 XM_005632382 XM_005632383 XM_005633153 XM_005635181 XM_005635182 XM_005636388 XM_005636389 XM_005637263 XM_005637935
XM_005637936 XM_005637937 XM_005637938 XM_005637939 XM_005637940 XM_005639252 XM_005639835 XM_005639837 XM_005640516 XM_005640572 XM_005641004 XM_005641005 XM_005641006 XM_005641007 XM_005641008 XM_005641029 XM_005641030 XM_005641032 XM_005641037 XM_005641038 XM_005641117 XM_005641118 XM_014106498 XM_014106672 XM_014106673
XM_014106674 XM_014106856 XM_014109314 XM_014109359 XM_014110012 XM_014110013 XM_014110017 XM_014110018 XM_014110282 XM_014110351 XM_014110761 XM_014110762 XM_014110764 XM_014110934 XM_014110935 XM_014111020 XM_014111342 XM_014111343 XM_014111344 XM_014111346 XM_014111347 XM_014111349 XM_014111995 XM_014112066 XM_014113101
XM_014113102 XM_014113103 XM_014113124 XM_014113126 XM_014113128 XM_014113242 XM_014114195 XM_014114417 XM_014114988 XM_014115068 XM_014115886 XM_014116403 XM_014116665 XM_014116839 XM_014117077 XM_014117078 XM_014117730 XM_014118125 XM_014118843 XM_014118865 XM_014119143 XM_014119151 XM_014119332 XM_014119334 XM_014119335
XM_014119688 XM_014120132 XM_014121203 XM_014121521 XM_014121902 XM_014121903 XM_014122004 XM_014122005 XM_014122561 XM_014122562 XM_014122639 XM_014122640 XM_536268 XM_538557 XM_540382 XM_540977 XM_545547 XM_547123 XM_547338 XM_844324 XM_846278 XM_846955 XM_848369 XM_850141 XM_862860
